Drugs and their targets in the Therapeutic Target Database (DSigDB)
Organism: Homo sapiens
Each line gives the genes, then the name.

inhibitor of PNP; drug s of PNP, IL1R2; antagonist of IL1R2 -> Forodesine
inhibitor of IL2 -> CHEMBL106187
inhibitor of IL2 -> SP4160
inhibitor of IL2RA -> 5-[2,3-DICHLORO-4-(5-{1-[2-(2-GUANIDINO-4-METHYL-PENTANOYLAMINO)-ACETYL]-PIPERIDIN-4-YL}-1-METHYL-1H-PYRAZOL-3-YL)-PHENOXYMETHYL]-FURAN-2-CARBOXYLIC ACID
inhibitor of IL4, ALOX5 -> TEPOXALIN
agonist of IL4R; drug s of IL4R -> Silybin B
inhibitor of IL5 -> Sophoricoside
drug s of IL5RA -> 195971-48-3
multitarget of IL6, IL1B; inhibitor of IL6, IL1B; drug s of IL6, IL1B -> ibudilast
antagonist of IL6R, IL6ST -> BETA-METHYLENE-THIAZOLE-4-CARBOXYAMIDE-ADENINE DINUCLEOTIDE
inhibitor of IMPA2 -> Inositol 3-phosphate
inhibitor of IMPDH1; drug s of IMPDH1 -> azathioprine
inhibitor of IMPDH2 -> SAE
inhibitor of IMPDH2 -> CHEMBL207612
inhibitor of IMPDH2 -> CHEMBL205218
inhibitor of IMPDH2 -> C2-MAD
inhibitor of IMPDH2 -> Acridone-Based Inhibitor, 8c
inhibitor of IMPDH2 -> CHEMBL208261
inhibitor of IMPDH2 -> CHEMBL207262
inhibitor of IMPDH2 -> CHEMBL206475
inhibitor of IMPDH2; drug s of IMPDH2 -> mycophenolate mofetil
inhibitor of IMPDH2 -> AGN-PC-0761LZ
inhibitor of IMPDH2 -> rockout
inhibitor of IMPDH2 -> CHEMBL281635
inhibitor of IMPDH2 -> CHEMBL205328
inhibitor of IMPDH2 -> CHEMBL333482
inhibitor of IMPDH2; drug s of IMPDH2 -> 483-60-3
inhibitor of IMPDH2 -> CHEMBL381132
inhibitor of IMPDH2 -> 1-Methyl-1H-indole-3-carbaldehyde
inhibitor of IMPDH2 -> C4-MAD
inhibitor of IMPDH2 -> CHEMBL207621
inhibitor of IMPDH2 -> 1-Methyl-1H-indole-3-carbonitrile
inhibitor of IMPDH2 -> 198821-79-3
inhibitor of IMPDH2 -> CHEMBL207501
inhibitor of IMPDH2 -> CHEMBL207502
inhibitor of IMPDH2 -> CHEMBL206257
inhibitor of IMPDH2 -> CHEMBL207375
inhibitor of IMPDH2 -> CHEMBL23590
inhibitor of IMPDH2 -> 1-methyl-1H-indole-3-carboxamide
inhibitor of IMPDH2, IMPDH1 -> mycophenolic hydroxamic acid
